# Bile Acids synthesis and enterohepatic circulation 

Organism: Homo sapiens
Source: miEAA, miRPathDB WikiPathways mature

microRNAs (42):
- hsa-miR-7152-5p
- hsa-miR-4776-3p
- hsa-miR-454-3p
- hsa-miR-4301
- hsa-miR-140-5p
- hsa-miR-3605-5p
- hsa-miR-3074-5p
- hsa-miR-4741
- hsa-miR-4795-5p
- hsa-miR-4286
- hsa-miR-9-3p
- hsa-miR-19a-3p
- hsa-miR-4675
- hsa-miR-301a-3p
- hsa-miR-7704
- hsa-miR-152-3p
- hsa-miR-4498
- hsa-miR-181b-3p
- hsa-miR-4691-3p
- hsa-miR-212-3p
- hsa-miR-4295
- hsa-miR-550a-3p
- hsa-miR-3666
- hsa-miR-26b-3p
- hsa-miR-106a-5p
- hsa-miR-130b-3p
- hsa-miR-214-3p
- hsa-miR-762
- hsa-miR-449b-3p
- hsa-miR-4420
- hsa-miR-132-3p
- hsa-miR-30a-5p
- hsa-miR-301b-3p
- hsa-miR-3620-5p
- hsa-miR-4492
- hsa-miR-5001-5p
- hsa-miR-148a-3p
- hsa-miR-6829-5p
- hsa-miR-181b-2-3p
- hsa-miR-130a-3p
- hsa-miR-4656
- hsa-miR-1587
